beta-endorphin receptor activity
Xenopus tropicalis, Gene Ontology annotations

Combining with beta-endorphin, and transmitting the signal across the membrane by activating an associated G-protein. Beta-endorphin is a peptide, 31 amino acids long, resulting from processing of the precursor proopiomelanocortin (POMC).

Identifier: GO:0004979
Parent terms: is a melanocortin receptor activity; is a G protein-coupled opioid receptor activity; is a neuropeptide receptor activity
Aspect: molecular function
Evidence codes: IBA biological aspect of ancestor; IEA electronic annotation

Genes annotated directly (1):
- oprm1 (opioid receptor, mu 1): enables, IEA; IBA
